Organism: Mus musculus
Source: miEAA, miRWalk GO mature

microRNAs (14):
- mmu-miR-106b-5p
- mmu-miR-122-5p
- mmu-miR-124-3p
- mmu-miR-24-3p
- mmu-miR-291a-3p
- mmu-miR-291b-3p
- mmu-miR-294-3p
- mmu-miR-295-3p
- mmu-miR-302d-3p
- mmu-miR-30e-5p
- mmu-miR-340-5p
- mmu-miR-34b-5p
- mmu-miR-362-5p
- mmu-miR-93-5p

microRNA set: GO0006977 dna damage response signal transduction by p53 class mediator resulting in cell cycle arrest
